# tRNA modification (GO:0006400)

Organism: Saccharomyces cerevisiae
Source: YeastEnrichr library GO Biological Process 2018
Set type: genes annotated to a Gene Ontology biological process

Genes (55):
ABP140, AIR2, ALA1, DEG1, DUS1, DUS3, DUS4, GCD10, GCD14, IKI1, KAE1, KRE33, MOD5, MSS1, MTO1, NCL1, NFS1, PAP2, PPM2, PUS1, PUS2, PUS4, PUS6, PUS7, PUS9,
QRI7, RIB2, RIT1, SMM1, SUA5, TAD1, TAD2, TAD3, TAN1, TCD1, TCD2, THG1, TRM1, TRM10, TRM11, TRM112, TRM12, TRM13, TRM2, TRM3, TRM44, TRM5, TRM7, TRM732, TRM8,
TRM82, TRM9, TYW1, TYW3, UBA4
